Gene set: hsa-miR-4780
Species: Homo sapiens
Database: Harmonizome dataset TargetScan Predicted Conserved microRNA Targets
Link: http://www.targetscan.org/cgi-bin/targetscan/vert_70/targetscan.cgi?mirg=hsa-miR-4780
Set type: microRNA
Association: target gene-microRNA associations predicted using conserved miRNA seed sequences
Measurement: association by computational motif search

Genes (153):
HEXIM1 UBQLN1 HELZ AP3M2 ATXN7 DLGAP5 CLNK AQP9 ROR2 SH2D4B MEF2C CCDC117 CATSPER2 POLD3 MAPK8IP2 NCALD RNF144A DOK1 MEIS2 DHCR7 NMT1 FOXL1 SMIM3 TRIM67 PIK3C2B
CRTC2 NIPBL ZNF200 BORA SORCS3 FOXI1 PPP1R14C CRBN SLITRK2 ZNF280B RICTOR OTP SLC29A3 ACAD8 GPR158 ZKSCAN1 TMEM33 H3-3B FAM229B DELE1 RUBCNL ELOVL2 FOXN2 RANBP1 PEX5
IRF2BP2 TUT4 GPBP1L1 PTPN1 SLC16A14 CTPS1 SLC12A2 XYLT1 ZFHX3 RNF157 RBM24 NEK1 BAALC SMPD3 DPP10 KLF3 PREP EPM2AIP1 GORAB PTBP3 EIF1 PPP3R1 BAHD1 ADAMTS4 SRGAP2
KLHL26 ZMIZ1 SRF DCLK1 EIF4A1 MAPK3 RUNX1T1 ATXN7L3B ZNF687 GPR26 CORO2A KLHL3 NKD1 HOXC10 GFRA1 SMARCD1 EGFLAM ARK2C NLGN1 SKI CIAO1 SMG1 CALM1 AAK1 UNC5B
ANKRD52 DIP2C KPNA1 SF3B3 NONO CSRNP3 PRRT2 SOX6 CACNG7 GTPBP2 RAI14 ATG9A TBL1X YAP1 NUAK2 TNFAIP8L2-SCNM1 SCNM1 MBNL1 CAMK2B DCP1A KRT80 PPP1R9B PALM2AKAP2 TFAP2B WWTR1
NAA40 SHROOM4 LSAMP C18orf54 HLCS LPP SCN3B RAB3B SLF2 ZNF148 ARID5B TTL GATAD2B SH3PXD2A DNAJC18 CEP85L RNF41 NXPE3 IKZF2 TANC2 ABL2 SECISBP2L RIMKLA TRIQK FOXP2
ALX4 CUX1 SYT9
